# L-alanine transport

Organism: Arabidopsis thaliana
Source: Gene Ontology annotations
Aspect: biological process
Evidence codes: IEA electronic annotation; IMP mutant phenotype

The directed movement of L-alanine, the L-enantiomer of 2-aminopropanoic acid, into, out of or within a cell, or between cells, by means of some agent such as a transporter or pore.

Genes annotated directly (3):
- AAP1 (amino acid permease 1): acts upstream of or within, IMP PMID:25005136
- AT3G01760 (Transmembrane amino acid transporter family protein): acts upstream of or within, IMP PMID:25005136
- BAT1: involved in, IEA

Identifier: GO:0015808
Parent terms: is a L-amino acid transport; is a alanine transport
